# metal ion transmembrane transporter activity

Organism: Macaca mulatta
Source: Gene Ontology annotations
Aspect: molecular function
Further genes annotated only to more specific terms: 395
Evidence codes: IEA electronic annotation

Enables the transfer of metal ions from one side of a membrane to the other.

Genes annotated directly: enables, IEA (18):
- SLC12A2 (solute carrier family 12 member 2)
- SLC39A14 (solute carrier family 39 member 14)
- SLC39A11 (solute carrier family 39 member 11)
- SLC39A5 (solute carrier family 39 member 5)
- SLC39A10 (solute carrier family 39 member 10)
- SLC39A4 (solute carrier family 39 member 4)
- SLC39A12 (solute carrier family 39 member 12)
- SLC39A9 (solute carrier family 39 member 9)
- SLC39A6 (solute carrier family 39 member 6)
- SLC39A2 (solute carrier family 39 member 2)
- SLC39A3 (solute carrier family 39 member 3)
- SLC39A1 (solute carrier family 39 member 1)
- TMEM165 (transmembrane protein 165)
- SLC39A13 (solute carrier family 39 member 13)
- SLC11A1 (solute carrier family 11 member 1)
- SLC39A8 (solute carrier family 39 member 8)
- SLC39A7 (solute carrier family 39 member 7)
- SLC11A2 (solute carrier family 11 member 2)

Identifier: GO:0046873
Parent terms: is a monoatomic cation transmembrane transporter activity
Child terms with annotated genes: potassium ion transmembrane transporter activity (153); sodium ion transmembrane transporter activity (157); calcium ion transmembrane transporter activity (126); lead ion transmembrane transporter activity (1); magnesium ion transmembrane transporter activity (20); transition metal ion transmembrane transporter activity (41); metal cation:monoatomic cation antiporter activity (39)
